Organism: Homo sapiens
Source: Harmonizome dataset GO Biological Process Annotations 2023
Set type: biological process
Association: gene-biological process associations from curated gene annotations
Measurement: association by literature curation

Genes (43):
XRCC6 RBBP8 TSN RTEL1 XRCC3 SUPV3L1 HDAC10 ATRX RMI1 RAD51D RAD54B RPA1 TOPBP1 RAD21 THAP9 MRE11 NBN HMGB3 ERCC1 RHNO1 RMI2 RAD51 RAD51C BLM RAD52
EXO1 LIG4 BARD1 XRCC5 TREX1 XRCC2 BRCA1 MSH3 MSH2 DMC1 HMGB1 GEN1 ENDOG MRPL36 RAD51B RAG1 TOP3A RAD50

Gene list: DNA recombination
Any process in which a new genotype is formed by reassortment of genes resulting in gene combinations different from those that were present in the parents. In eukaryotes genetic recombination can occur by chromosome assortment, intrachromosomal recombination, or nonreciprocal interchromosomal recombination. Intrachromosomal recombination occurs by crossing over. In bacteria it may occur by genetic transformation, conjugation, transduction, or F-duction. (Gene Ontology, GO_0006310)
Link: http://amigo.geneontology.org/amigo/term/GO_0006310
